Organism: Mus musculus
Source: RegNetwork

Targets (459):
1110015O18Rik, 1700009N14Rik, 1700010K23Rik, 1700028P15Rik, 1700034P13Rik, 1700036G14Rik, 1700109H08Rik, 2310069G16Rik, 2900092C05Rik, 3110039M20Rik, 6430571L13Rik, 9330182O14Rik, A230073K19Rik, A630075F10Rik, Adamts6, Adamtsl1, Adk, Akap3, Akt1, Akt2, Akt3, Arhgap15os, Atp1b4, Atp6v0d1, B3glct,
BB557941, Bcas3os2, Btg4, C1ql4, Ca3, Cadm1, Catsper3, Cbfb, Cd96, Cdr1os, Celf2, Cep57, Cfap119, Chrm1, Chst8, Cirsr, Clec14a, Cnih4, Cntf, Coro2b, Cps1, Cr2, Cwc15, D830013O20Rik, Dclk2,
Dcun1d3, Dgkk, Dhx33, Dlgap1, Dmrt1i, Dsel, Ect2, Ect2l, Ednra, Efnb1, Eif1ax, Eif2a, Enpp2, Eps8l2, Erp44, Fem1b, Fhip2a, Fign, Foxp2, Frmd4a, Fsd2, Gas2l1, Gatb, Gjb1, Glce,
Gm14812, Gm20063, Gm5833, Gm6567, Golga1, Gpr158, Gpr27, Gpsm2, Hecw1, Hjv, Hoatz, Hoxa4, Hpse2, Ift88, Igdcc3, Igsf6, Itih2, Jade2, Kcnc2, Lamp5, Lmna, Lmo1, Lpar6, Lrrc52, Ltn1,
Man1c1, Map4k5, Mbnl1, Med13, Mef2c, Mfsd11, Mir1190, Mir1191, Mir124-2hg, Mir130c, Mir137, Mir15b, Mir16-2, Mir1898, Mir1902, Mir1905, Mir1906-1, Mir1907, Mir1931, Mir1938, Mir195b, Mir1961, Mir1965, Mir1969, Mir1971,
Mir1a-2, Mir207, Mir2861, Mir3064, Mir3960, Mir3961, Mir3963, Mir3964, Mir3967, Mir3971, Mir451b, Mir453, Mir467h, Mir484, Mir488, Mir496b, Mir5098, Mir5104, Mir5106, Mir5110, Mir5114, Mir5116, Mir5118, Mir5121, Mir5123,
Mir5127, Mir5136, Mir599, Mir6337, Mir6351, Mir6364, Mir6366, Mir6367, Mir6372, Mir6373, Mir6374, Mir6375, Mir6377, Mir6378, Mir6379, Mir6388, Mir6389, Mir6397, Mir6411, Mir669g, Mir669j, Mir690, Mir691, Mir706, Mir707,
Mir709, Mir710, Mir873b, Mir875, mmu-let-7a-2-3p, mmu-let-7a-5p, mmu-let-7b-3p, mmu-let-7b-5p, mmu-let-7c-2-3p, mmu-let-7c-5p, mmu-miR-103-1-5p, mmu-miR-103-3p, mmu-miR-1186b, mmu-miR-122-3p, mmu-miR-122-5p, mmu-miR-1247-3p, mmu-miR-1247-5p, mmu-miR-125b-1-3p, mmu-miR-125b-5p, mmu-miR-129-2-3p, mmu-miR-129-5p, mmu-miR-134-3p, mmu-miR-134-5p, mmu-miR-135a-1-3p, mmu-miR-135a-2-3p,
mmu-miR-135a-5p, mmu-miR-137-3p, mmu-miR-137-5p, mmu-miR-142-3p, mmu-miR-142-5p, mmu-miR-146a-3p, mmu-miR-146a-5p, mmu-miR-149-3p, mmu-miR-149-5p, mmu-miR-151-3p, mmu-miR-151-5p, mmu-miR-153-3p, mmu-miR-153-5p, mmu-miR-155-3p, mmu-miR-155-5p, mmu-miR-15b-3p, mmu-miR-15b-5p, mmu-miR-16-2-3p, mmu-miR-16-5p, mmu-miR-181c-3p, mmu-miR-181c-5p, mmu-miR-181d-3p, mmu-miR-181d-5p, mmu-miR-1839-3p, mmu-miR-1839-5p,
mmu-miR-1843b-3p, mmu-miR-1843b-5p, mmu-miR-185-3p, mmu-miR-185-5p, mmu-miR-187-3p, mmu-miR-187-5p, mmu-miR-1934-3p, mmu-miR-1934-5p, mmu-miR-193b-3p, mmu-miR-193b-5p, mmu-miR-1941-3p, mmu-miR-1941-5p, mmu-miR-1947-3p, mmu-miR-1947-5p, mmu-miR-1957b, mmu-miR-1965, mmu-miR-196a-2-3p, mmu-miR-196a-5p, mmu-miR-1a-1-5p, mmu-miR-1a-2-5p, mmu-miR-1a-3p, mmu-miR-1b-3p, mmu-miR-1b-5p, mmu-miR-208b-3p, mmu-miR-208b-5p,
mmu-miR-216a-3p, mmu-miR-216a-5p, mmu-miR-299a-3p, mmu-miR-299a-5p, mmu-miR-3057-3p, mmu-miR-3057-5p, mmu-miR-3062-3p, mmu-miR-3062-5p, mmu-miR-3064-3p, mmu-miR-3064-5p, mmu-miR-3071-3p, mmu-miR-3071-5p, mmu-miR-3076-3p, mmu-miR-3076-5p, mmu-miR-3084-3p, mmu-miR-3084-5p, mmu-miR-3086-3p, mmu-miR-3086-5p, mmu-miR-3099-3p, mmu-miR-3099-5p, mmu-miR-3102-3p, mmu-miR-3102-3p.2-3p, mmu-miR-3102-5p, mmu-miR-3102-5p.2-5p, mmu-miR-324-3p,
mmu-miR-324-5p, mmu-miR-328-3p, mmu-miR-328-5p, mmu-miR-33-3p, mmu-miR-33-5p, mmu-miR-330-3p, mmu-miR-330-5p, mmu-miR-344d-3-5p, mmu-miR-344d-3p, mmu-miR-344h-3p, mmu-miR-344h-5p, mmu-miR-346-3p, mmu-miR-346-5p, mmu-miR-3471, mmu-miR-3544-3p, mmu-miR-3544-5p, mmu-miR-379-3p, mmu-miR-379-5p, mmu-miR-382-3p, mmu-miR-382-5p, mmu-miR-411-3p, mmu-miR-411-5p, mmu-miR-452-3p, mmu-miR-452-5p, mmu-miR-463-5p,
mmu-miR-465b-3p, mmu-miR-465b-5p, mmu-miR-465c-3p, mmu-miR-465c-5p, mmu-miR-466b-3p, mmu-miR-466b-5p, mmu-miR-466e-3p, mmu-miR-466e-5p, mmu-miR-467a-3p, mmu-miR-467a-5p, mmu-miR-467b-5p, mmu-miR-471-3p, mmu-miR-471-5p, mmu-miR-485-3p, mmu-miR-485-5p, mmu-miR-486-3p, mmu-miR-486-5p, mmu-miR-488-3p, mmu-miR-488-5p, mmu-miR-493-3p, mmu-miR-493-5p, mmu-miR-5620-3p, mmu-miR-5620-5p, mmu-miR-5622-3p, mmu-miR-5622-5p,
mmu-miR-5624-3p, mmu-miR-5624-5p, mmu-miR-5627-3p, mmu-miR-5627-5p, mmu-miR-6540-3p, mmu-miR-6540-5p, mmu-miR-668-3p, mmu-miR-668-5p, mmu-miR-669a-3p, mmu-miR-669a-5p, mmu-miR-669k-3p, mmu-miR-669k-5p, mmu-miR-675-3p, mmu-miR-675-5p, mmu-miR-684, mmu-miR-693-3p, mmu-miR-693-5p, mmu-miR-871-3p, mmu-miR-871-5p, mmu-miR-872-3p, mmu-miR-872-5p, mmu-miR-875-3p, mmu-miR-875-5p, mmu-miR-876-3p, mmu-miR-876-5p,
mmu-miR-877-3p, mmu-miR-877-5p, mmu-miR-878-3p, mmu-miR-878-5p, mmu-miR-880-3p, mmu-miR-880-5p, mmu-miR-881-3p, mmu-miR-881-5p, mmu-miR-9-3p, mmu-miR-9-5p, Mrps16, Msra, Mstn, Myf6, Myt1, Nalcn, Nek9, Nhs, Nkd1, Npy5r, Nr4a2, Nr6a1, Nrep, Nrxn3, Odz1,
Ogt, Olfml3, Or10a3, Or4a74, Osbpl9, Otol1, P2ry10, Pak3, Pappa, Parp4, Pde1c, Pde4b, Phf21a, Pik3cg, Pip4k2a, Pitpnm2, Plekhh2, Plxdc2, Polg, Polg2, Pomc, Ppp1r17, Ppp2ca, Psma1, Ptgr3,
Rab1b, Rbms3, Robo2, Rrp9, Sar1b, Scara5, Sem1, Sema3d, Sema5a, Sfxn4, Six1, Slc12a6, Slc2a13, Slc44a4, Slit3, Slitrk3, Smad5, Snora19, Snord98, Sox2, Sox6, Sp3os, Spdef, Srf, Srsf11,
Sstr1, Suv39h2, Syce2, Sycp1, Tbc1d23, Tfap2a, Tle1, Tll1, Tmem203, Tmem212, Tmem35b, Tnni3k, Tpm3, Traf3ip2, Trp63, Trps1, Txndc16, Ubxn10, Uhrf2, Umps, Usp21, Vma21, Wdr55, Wdr5b, Xpo7,
Yipf7, Zbtb10, Zc2hc1b, Zfp148, Zfp282, Zfp536, Zfp608, Zfp697, Zpld1

Regulator: Nkx3-1 (NK3 homeobox 1)
